GO term: positive regulation of neuromuscular synaptic transmission
Species: Caenorhabditis elegans
Database: Gene Ontology annotations
Description: Any process that activates or increases the frequency, rate or extent of neuromuscular synaptic transmission.
Identifier: GO:1900075
Parent terms: is a positive regulation of synaptic transmission; is a regulation of neuromuscular synaptic transmission
Regulates: positively regulates neuromuscular synaptic transmission
Aspect: biological process
Evidence codes: IBA biological aspect of ancestor; IDA direct assay; IGI genetic interaction; IMP mutant phenotype

Genes annotated directly (5):
- daf-16 (Forkhead box protein O): involved in, IGI with fsn-1, daf-2 PMID:23665919
- daf-2 (Insulin-like receptor subunit beta;Protein kinase domain-containing protein;receptor protein-tyrosine kinase): involved in, IGI with daf-16, fsn-1 PMID:23665919
- fsn-1 (F-box/SPRY domain-containing protein 1): involved in, IGI with daf-16, daf-2 PMID:23665919; IMP PMID:23665919
- molo-1 (MOLO1 domain-containing protein): involved in, IDA PMID:22922783
- rpy-1 (43 kDa receptor-associated protein of the synapse homolog): involved in, IBA
